BETA-NAPHTHOFLAVONE
Homo sapiens, Probes & Drugs

Targets (25):
- GABRD (gamma-aminobutyric acid type A receptor subunit delta): biochemical pActivity 5.83
- GABRB3 (gamma-aminobutyric acid type A receptor subunit beta3): biochemical pActivity 5.83
- FYN (FYN proto-oncogene, Src family tyrosine kinase): cellular pActivity 5.6
- GABRE (gamma-aminobutyric acid type A receptor subunit epsilon): biochemical pActivity 5.83
- GABRB2 (gamma-aminobutyric acid type A receptor subunit beta2): biochemical pActivity 5.83
- GABRP (gamma-aminobutyric acid type A receptor subunit pi): biochemical pActivity 5.83
- GABRG3 (gamma-aminobutyric acid type A receptor subunit gamma3): biochemical pActivity 5.83
- ABCG2 (ATP binding cassette subfamily G member 2 (JR blood group)): cellular pActivity 5.15
- GABRA6 (gamma-aminobutyric acid type A receptor subunit alpha6): biochemical pActivity 5.83
- PAX8 (paired box 8): cellular pActivity 5.23
- GABRA4 (gamma-aminobutyric acid type A receptor subunit alpha4): biochemical pActivity 5.83
- GABRA2 (gamma-aminobutyric acid type A receptor subunit alpha2): biochemical pActivity 5.83
- PDLIM7 (PDZ and LIM domain 7): cellular pActivity 5.07
- CYP1A2 (cytochrome P450 family 1 subfamily A member 2): biochemical pActivity 6.86
- GABRA1 (gamma-aminobutyric acid type A receptor subunit alpha1): biochemical pActivity 5.83
- ADORA1 (adenosine A1 receptor): biochemical pActivity 5.06
- GABRG1 (gamma-aminobutyric acid type A receptor subunit gamma1): biochemical pActivity 5.83
- GABRA3 (gamma-aminobutyric acid type A receptor subunit alpha3): biochemical pActivity 5.83
- GABRA5 (gamma-aminobutyric acid type A receptor subunit alpha5): biochemical pActivity 5.83
- CYP1A1 (cytochrome P450 family 1 subfamily A member 1): biochemical pActivity 7.27
- GABRG2 (gamma-aminobutyric acid type A receptor subunit gamma2): biochemical pActivity 5.83
- GABRQ (gamma-aminobutyric acid type A receptor subunit theta): biochemical pActivity 5.83
- AHR (aryl hydrocarbon receptor): agonist; biochemical pActivity 6.96; cellular pActivity 5.85
- MAPK3 (mitogen-activated protein kinase 3): biochemical pActivity 5.26
- GABRB1 (gamma-aminobutyric acid type A receptor subunit beta1): biochemical pActivity 5.83
